Gene set: Trisomy 17 mosaicism
Species: Homo sapiens
Database: Enrichr library Rare Diseases AutoRIF Gene Lists
Set type: genes associated with a disease
Resource: https://amp.pharm.mssm.edu/geneshot/

Genes (31):
ACACA, AMACR, ANG, ATR, C2, DOC2B, EFNB3, EFS, ERBB2, EWSR1, GFAP, HNF1B, LHX1, MAP2, MBP, MYC, NLGN2, OTX2, PAFAH1B1, PAX5, PAX8, PMP22, PRCC, RAD51, RAI1,
RARA, RPA1, RPH3AL, SMS, TP53, YWHAE
